# obesity (part 2 of 2)

Organism: Rattus norvegicus
Source: Alliance of Genome Resources disease annotations
Evidence codes: IAGP association of genotype and phenotype; IDA direct assay; IEA electronic annotation; IEP expression pattern; IMP mutant phenotype

An overnutrition that is characterized by excess body fat, traditionally defined as an elevated ratio of weight to height (specifically 30 kilograms per meter squared), has material basis in a multifactorial etiology related to excess nutrition intake, decreased caloric utilization, and genetic susceptibility, and possibly medications and certain disorders of metabolism, endocrine function, and mental illness.

Associated genes, continued:
- Insig1: marker, IEP PMID:15096598
- Insr: implicated via orthology, IEA based on INSR (Hsa)
- Irs1: implicated, IDA PMID:22982470
- Itgam: marker via orthology, IEA based on ITGAM (Hsa)
- Itih4: marker, IEP PMID:22134356
- Itpr1 (inositol 1,4,5-trisphosphate receptor, type 1): implicated via orthology, IEA based on Itpr (Dme)
- Itpr2: implicated via orthology, IEA based on Itpr (Dme)
- Itpr3 (inositol 1,4,5-trisphosphate receptor, type 3): implicated via orthology, IEA based on Itpr (Dme)
- Jak2: marker via orthology, IEA based on JAK2 (Hsa) | marker, IEP PMID:23397595
- Jup: implicated via orthology, IEA based on arm (Dme)
- Kat5: implicated via orthology, IEA based on mys-1 (Cel)
- Kdm3a: implicated via orthology, IEA based on Kdm3a (Mmu)
- Klf3: implicated via orthology, IEA based on klf-3 (Cel)
- Lbp: marker via orthology, IEA based on LBP (Hsa) | implicated, IDA PMID:19917068
- Lcn2: marker, IEP PMID:18292240; IEP PMID:32627017 | marker via orthology, IEA based on LCN2 (Hsa)
- Lef1: implicated via orthology, IEA based on pop-1 (Cel)
- Lep: implicated, IMP PMID:22948215; IMP (Lep<m1Kyo>) PMID:23800849; IMP (Lep<em1Sage>) PMID:22948215; 3 more | implicated via orthology, IEA based on LEP (Hsa), Lep (Mmu) | marker, IEP PMID:21075806 | marker via orthology, IEA based on LEP (Hsa)
- Lepr: implicated, IMP (Lepr<em3>) PMID:27225180; IAGP PMID:20159938; IMP PMID:27225180; 17 more | implicated via orthology, IEA based on LEPR (Hsa); IEA based on LEPR (Hsa), Lepr (Mmu)
- Lipc: implicated, IAGP PMID:11544558 | marker via orthology, IEA based on LIPC (Hsa)
- Lipe: marker, IEP PMID:17712951
- Lipg: marker via orthology, IEA based on LIPG (Hsa)
- LOC120102174: marker via orthology, IEA based on MIF (Hsa)
- Lpin1: implicated via orthology, IEA based on lpin-1 (Cel)
- Lpin2: implicated via orthology, IEA based on lpin-1 (Cel)
- Lpin3: implicated via orthology, IEA based on lpin-1 (Cel)
- Lpl: marker, IEP PMID:17712951; IEP PMID:28514832 | implicated, IDA PMID:27160499
- Mapk1: marker via orthology, IEA based on MAPK1 (Hsa)
- Mapk3: marker via orthology, IEA based on MAPK3 (Hsa)
- Mapt: implicated, IDA PMID:25257559
- Mbl2: implicated via orthology, IEA based on MBL2 (Hsa)
- Mc3r: implicated via orthology, IEA based on MC3R (Hsa); IEA based on MC3R (Hsa), Mc3r (Mmu)
- Mc4r: marker, IEP PMID:21779089; IEP PMID:35945320 | implicated via orthology, IEA based on MC4R (Hsa), Mc4r (Mmu) | implicated, IMP PMID:21527895; IMP PMID:24400148; IMP (Mc4r<m1Hubr>) PMID:21527895; 1 more
- Mchr1: marker, IEP PMID:15363890
- Med12: implicated via orthology, IEA based on kto (Dme)
- Med12l (mediator complex subunit 12L): implicated via orthology, IEA based on kto (Dme)
- Med13: implicated via orthology, IEA based on skd (Dme)
- Med13l: implicated via orthology, IEA based on skd (Dme)
- Mfn2: marker via orthology, IEA based on MFN2 (Hsa) | marker, IEP PMID:25336449
- Mif: marker via orthology, IEA based on MIF (Hsa)
- Mif-ps1: marker via orthology, IEA based on MIF (Hsa)
- Mifl2: marker via orthology, IEA based on MIF (Hsa)
- Mifl3: marker via orthology, IEA based on MIF (Hsa)
- Mifl4: marker via orthology, IEA based on MIF (Hsa)
- Mir155: marker via orthology, IEA based on MIR155 (Hsa)
- Mir223: marker via orthology, IEA based on MIR223 (Hsa)
- Mir23a: marker via orthology, IEA based on MIR23A (Hsa)
- Mir23b: marker via orthology, IEA based on MIR23B (Hsa)
- Mkks: implicated via orthology, IEA based on MKKS (Hsa), Mkks (Mmu)
- Mlxipl: marker via orthology, IEA based on MLXIPL (Hsa)
- Mmp9: marker via orthology, IEA based on MMP9 (Hsa)
- mt-Nd1: implicated via orthology, IEA based on MT-ND1 (Hsa)
- Mtor: marker, IEP PMID:25807795
- Mttp: implicated via orthology, IEA based on MTTP (Hsa)
- Myc: marker, IEP PMID:22421529
- Myod1 (myogenic differentiation 1): marker, IEP PMID:18508911; IEP PMID:22349736
- Myog: marker, IEP PMID:18508911
- Nampt (nicotinamide phosphoribosyltransferase): marker via orthology, IEA based on NAMPT (Hsa)
- Ncf2: marker, IEP PMID:17515452
- Ncoa1: implicated via orthology, IEA based on Ncoa1 (Mmu)
- Ncoa3: implicated via orthology, IEA based on NCOA3 (Hsa)
- Ndufb6: marker, IEP PMID:20559011
- Neil1: implicated via orthology, IEA based on Neil1 (Mmu)
- Neurod1 (neuronal differentiation 1): marker via orthology, IEA based on NEUROD1 (Hsa)
- Nfe2l2: marker via orthology, IEA based on NFE2L2 (Hsa)
- Nkx6-1: implicated via orthology, IEA based on HGTX (Dme)
- Nkx6-2: implicated via orthology, IEA based on HGTX (Dme)
- Nkx6-3 (NK6 homeobox 3): implicated via orthology, IEA based on HGTX (Dme)
- Nmb: marker, IEP PMID:1709601 | implicated via orthology, IEA based on NMB (Hsa)
- Nmu: implicated, IDA PMID:17706946 | implicated via orthology, IEA based on NMU (Hsa)
- Nmur1: implicated via orthology, IEA based on PK1-R (Dme)
- Nmur2: implicated via orthology, IEA based on PK1-R (Dme)
- Nnt (nicotinamide nucleotide transhydrogenase): marker, IEP PMID:25761734
- Nos1: marker, IEP PMID:16316351
- Nos2 (nitric oxide synthase 2): marker via orthology, IEA based on NOS2 (Hsa)
- Nos3: marker, IEP PMID:17623751; IEP PMID:29180887
- Notch1: implicated via orthology, IEA based on glp-1 (Cel)
- Notch2: implicated via orthology, IEA based on glp-1 (Cel)
- Notch3: implicated via orthology, IEA based on glp-1 (Cel)
- Nox4: marker, IEP PMID:30298849
- Nppa (natriuretic peptide A): marker via orthology, IEA based on NPPA (Hsa)
- Nppb: marker, IEP PMID:24009719; IEP PMID:33310031 | implicated via orthology, IEA based on NPPB (Hsa)
- Npy: marker, IEP PMID:17447163
- Npy1r: marker, IEP PMID:17447163 | implicated via orthology, IEA based on Npy1r (Mmu)
- Npy2r: implicated via orthology, IEA based on NPY2R (Hsa) | marker, IEP PMID:17447163
- Npy5r: implicated via orthology, IEA based on NPY5R (Hsa) | marker, IEP PMID:17447163
- Nr0b2: implicated via orthology, IEA based on NR0B2 (Hsa)
- Nr1h2: implicated via orthology, IEA based on NR1H2 (Hsa) | marker, IEP PMID:25612518
- Nr1h3: implicated via orthology, IEA based on NR1H3 (Hsa) | marker, IEP PMID:25612518
- Nr1h4 (nuclear receptor subfamily 1, group H, member 4): marker, IEP PMID:25612518
- Nr3c1: implicated, IDA PMID:20723946 | implicated via orthology, IEA based on NR3C1 (Hsa)
- Nr3c2: marker, IEP PMID:30298849
- Nrf1: marker, IEP PMID:33310031
- Nt5c2: implicated via orthology, IEA based on ntfc-1 (Cel)
- Ntrk2: implicated via orthology, IEA based on NTRK2 (Hsa)
- Nts: implicated via orthology, IEA based on NTS (Hsa)
- Nucb2: marker, IEP PMID:22641054
- Olfm4: implicated via orthology, IEA based on OLFM4 (Hsa)
- Oprm1: implicated, IMP PMID:16876155 | implicated via orthology, IEA based on OPRM1 (Hsa) | marker, IEP PMID:31258545
- Otc: marker, IEP PMID:1330956
- Oxct1: marker, IEP PMID:19219059
- Pcsk1: implicated via orthology, IEA based on PCSK1 (Hsa), Pcsk1 (Mmu)
- Pcsk1n: implicated, IAGP PMID:15012590
- Pde3a: marker, IEP PMID:9648839
- Pdp1: implicated via orthology, IEA based on PDP1 (Hsa)
- Pdx1: marker via orthology, IEA based on PDX1 (Hsa)
- Pgf (placental growth factor): marker via orthology, IEA based on PGF (Hsa)
- Pgr: implicated via orthology, IEA based on PGR (Hsa)
- Pik3r1: marker, IEP PMID:16123202
- Plat: marker via orthology, IEA based on PLAT (Hsa)
- Plaur: marker via orthology, IEA based on PLAUR (Hsa)
- Plcb1: implicated via orthology, IEA based on Plc21C (Dme)
- Plcb2: implicated via orthology, IEA based on Plc21C (Dme)
- Plcb3: implicated via orthology, IEA based on Plc21C (Dme)
- Plin1: implicated via orthology, IEA based on PLIN1 (Hsa); IEA based on Lsd2 (Dme)
- Plin2: implicated via orthology, IEA based on Lsd2 (Dme)
- Plin5: implicated via orthology, IEA based on Lsd2 (Dme)
- Plscr3: implicated via orthology, IEA based on Plscr3 (Mmu)
- Plxnb1: implicated via orthology, IEA based on PlexB (Dme)
- Plxnb2: implicated via orthology, IEA based on PlexB (Dme)
- Plxnb3 (plexin B3): implicated via orthology, IEA based on PlexB (Dme)
- Plxnd1: implicated via orthology, IEA based on PlexB (Dme)
- Pmch: marker, IEP PMID:15363890
- Pnlip: implicated, IAGP PMID:15883013
- Pnpla1: implicated via orthology, IEA based on bmm (Dme)
- Pnpla2: implicated via orthology, IEA based on bmm (Dme)
- Pnpla3: implicated via orthology, IEA based on bmm (Dme) | marker, IEP PMID:11431482
- Pnpla5: implicated via orthology, IEA based on bmm (Dme)
- Polr1d: implicated via orthology, IEA based on rpac-19 (Cel)
- Polr1d-ps1: implicated via orthology, IEA based on rpac-19 (Cel)
- Pomc: implicated via orthology, IEA based on POMC (Hsa), Pomc (Mmu) | implicated, IAGP PMID:35343586; IDA PMID:23958347 | marker, IEP PMID:23640886
- Pon2 (paraoxonase 2): marker, IEP PMID:21365757
- Ppara: marker, IEP PMID:33310031
- Pparg: marker, IEP PMID:18457007; IEP PMID:30298849 | implicated via orthology, IEA based on PPARG (Hsa)
- Ppargc1a (PPARG coactivator 1 alpha): implicated, IDA PMID:23256146 | marker, IEP PMID:22401878; IEP PMID:33310031
- Ppargc1b: implicated via orthology, IEA based on PPARGC1B (Hsa)
- Prkaa1: implicated via orthology, IEA based on AMPKα (Dme)
- Prkaa2: implicated via orthology, IEA based on AMPKα (Dme)
- Prkcb: marker, IEP PMID:17180352
- Prkcd: marker, IEP PMID:11478406
- Prkci: implicated via orthology, IEA based on Prkci (Mmu)
- Prkg1: marker, IEP PMID:23454089
- Prl: marker via orthology, IEA based on PRL (Hsa)
- Prl2a1: marker via orthology, IEA based on PRL (Hsa)
- Prl2b1: marker via orthology, IEA based on PRL (Hsa)
- Prl2c1: marker via orthology, IEA based on PRL (Hsa)
- Prl3b1: marker via orthology, IEA based on PRL (Hsa)
- Prl3d4: marker via orthology, IEA based on PRL (Hsa)
- Prl7a1l-ps1: marker via orthology, IEA based on PRL (Hsa)
- Prl7a3: marker via orthology, IEA based on PRL (Hsa)
- Prl7a4: marker via orthology, IEA based on PRL (Hsa)
- Prl7c1: marker via orthology, IEA based on PRL (Hsa)
- Prl8a5: marker via orthology, IEA based on PRL (Hsa)
- Prl8a7: marker via orthology, IEA based on PRL (Hsa)
- Prlh: implicated via orthology, IEA based on Prlh (Mmu) | implicated, IDA PMID:15854142
- Prlhr: implicated, IAGP PMID:15854142
- Prox1: implicated via orthology, IEA based on Prox1 (Mmu)
- Psmc3: implicated via orthology, IEA based on rpt-5 (Cel)
- Ptprf: marker via orthology, IEA based on PTPRF (Hsa) | marker, IEP PMID:7666792
- Rab7a (RAB7A, member RAS oncogene family): implicated via orthology, IEA based on rab-7 (Cel)
- Rarres2: marker, IEP PMID:30873215; IEP PMID:31284705
- Rb1: marker via orthology, IEA based on RB1 (Hsa)
- Rbp4: marker via orthology, IEA based on RBP4 (Hsa) | marker, IEP PMID:18401839
- Rela: marker via orthology, IEA based on RELA (Hsa)
- Ren: marker via orthology, IEA based on REN (Hsa)
- Retn: implicated via orthology, IEA based on RETN (Hsa)
- Rhoa (ras homolog family member A): marker, IEP PMID:16267124
- Rps6kb1 (ribosomal protein S6 kinase B1): marker, IEP PMID:15604215
- Rspo1 (R-spondin 1): marker, IEP PMID:30649980
- Scnn1a: marker, IEP PMID:18305093
- Scnn1g: marker, IEP PMID:18305093
- Scp2: implicated via orthology, IEA based on daf-22 (Cel)
- Sdc1: marker, IEP PMID:11522680
- Sdc3: implicated via orthology, IEA based on SDC3 (Hsa)
- Sdk1: implicated via orthology, IEA based on sdk (Dme)
- Sdk2: implicated via orthology, IEA based on sdk (Dme)
- Sec16a: implicated via orthology, IEA based on Sec16 (Dme)
- Sec16b: implicated via orthology, IEA based on Sec16 (Dme)
- Selp: marker via orthology, IEA based on SELP (Hsa)
- Serpina12: implicated, IDA PMID:16030142
- Serpinf1 (serpin family F member 1): marker, IEP PMID:24424059 | implicated via orthology, IEA based on SERPINF1 (Hsa)
- Sftpa1: marker, IEP PMID:15136884
- Sftpb: marker, IEP PMID:15136884
- Sgpl1: implicated via orthology, IEA based on Sply (Dme)
- Sim1: implicated via orthology, IEA based on SIM1 (Hsa), Sim1 (Mmu)
- Sirt1: marker, IEP PMID:24135502
- Sirt3: marker, IEP PMID:21901160
- Sirt6 (sirtuin 6): marker, IEP PMID:24135502
- Slc10a1: marker, IEP PMID:25612518
- Slc15a1: implicated via orthology, IEA based on pept-1 (Cel)
- Slc15a2: implicated via orthology, IEA based on pept-1 (Cel)
- Slc27a1: marker, IEP PMID:15281014
- Slc27a4: marker via orthology, IEA based on SLC27A4 (Hsa)
- Slc2a1: implicated via orthology, IEA based on SLC2A1 (Hsa)
- Slc6a14: implicated via orthology, IEA based on SLC6A14 (Hsa)
- Slc6a3 (solute carrier family 6 member 3): implicated via orthology, IEA based on SLC6A3 (Hsa)
- Slc9a3: marker, IEP PMID:16757903
- Snap25: implicated via orthology, IEA based on Snap25 (Mmu)
- Sncaip: implicated via orthology, IEA based on SNCAIP (Hsa)
- Socs1: marker, IEP PMID:11027633
- Socs3: marker, IEP PMID:11027633 | marker via orthology, IEA based on SOCS3 (Hsa)
- Sorbs1: implicated via orthology, IEA based on SORBS1 (Hsa)
- Sphk1: implicated via orthology, IEA based on Sk2 (Dme)
- Sphk2: implicated via orthology, IEA based on Sk2 (Dme)
- Srd5a1: marker, IEP PMID:20098742
- Srebf1: marker, IEP PMID:15096598
- Srebf2: marker, IEP PMID:9786926
- Stat3: implicated via orthology, IEA based on STAT3 (Hsa) | implicated, IDA PMID:23397595
- Stat4: implicated, IDA PMID:20978234
- Stim1: implicated via orthology, IEA based on Stim (Dme)
- Stim2: implicated via orthology, IEA based on Stim (Dme)
- Stk11: marker, IEP PMID:16352671
- Stk3: implicated via orthology, IEA based on hpo (Dme)
- Stk4: implicated via orthology, IEA based on hpo (Dme)
- Tbc1d5: implicated via orthology, IEA based on rbg-3 (Cel)
- Tcf12: implicated via orthology, IEA based on hlh-2 (Cel)
- Tcf3 (transcription factor 3): implicated via orthology, IEA based on hlh-2 (Cel)
- Tcf4: implicated via orthology, IEA based on hlh-2 (Cel)
- Tcf7: implicated via orthology, IEA based on pop-1 (Cel)
- Tcf7l1: implicated via orthology, IEA based on pop-1 (Cel)
- Tcf7l2: implicated via orthology, IEA based on pop-1 (Cel)
- Tf: marker, IEP PMID:16267817
- Tfam: marker, IEP PMID:33310031 | marker via orthology, IEA based on TFAM (Hsa)
- Tgfb1: marker via orthology, IEA based on TGFB1 (Hsa) | marker, IEP PMID:16477387
- Th: implicated via orthology, IEA based on TH (Hsa)
- Thada (THADA, armadillo repeat containing): implicated via orthology, IEA based on THADA (Dme)
- Thbd: marker via orthology, IEA based on THBD (Hsa)
- Thbs1: marker via orthology, IEA based on THBS1 (Hsa)
- Timp1: marker via orthology, IEA based on TIMP1 (Hsa)
- Tlr4: implicated, IMP PMID:19144836
- Tmem18: implicated via orthology, IEA based on TMEM18 (Hsa); IEA based on Tmem18 (Dme) | marker, IEP PMID:21779089
- Tnf: marker via orthology, IEA based on TNF (Hsa)
- Tnfrsf1a: marker via orthology, IEA based on TNFRSF1A (Hsa)
- Tsc1: implicated, IDA PMID:25807795
- Tub: implicated via orthology, IEA based on TUB (Hsa), Tub (Mmu), tub-1 (Cel)
- Tulp1: implicated via orthology, IEA based on tub-1 (Cel)
- Tulp2: implicated via orthology, IEA based on tub-1 (Cel)
- Tulp3: implicated via orthology, IEA based on tub-1 (Cel)
- Tyk2: implicated via orthology, IEA based on Tyk2 (Mmu)
- Ucp1: implicated via orthology, IEA based on UCP1 (Hsa)
- Ucp2: implicated via orthology, IEA based on UCP2 (Hsa)
- Ucp3: implicated via orthology, IEA based on UCP3 (Hsa)
- Vhl: marker via orthology, IEA based on VHL (Hsa)
- Vwf: marker via orthology, IEA based on VWF (Hsa) | marker, IEP PMID:28857634
- Wars2: implicated via orthology, IEA based on prx-10 (Cel)
- Wdtc1: implicated via orthology, IEA based on adp (Dme), adpr-1 (Cel)
- Wnt1: implicated via orthology, IEA based on wg (Dme)
- Wnt10b: implicated via orthology, IEA based on WNT10B (Hsa)
- Xdh: marker, IEP PMID:7616299
- Zfhx2: implicated via orthology, IEA based on zfh-2 (Cel)
- Zfhx3: implicated via orthology, IEA based on zfh-2 (Cel)
- Zfhx4: implicated via orthology, IEA based on zfh-2 (Cel)

Further genes annotated to more specific terms (34):
- Eif2s3 (eukaryotic translation initiation factor 2 subunit gamma)
- Fas (Fas cell surface death receptor)
- Phf6 (PHD finger protein 6)
- Bax (BCL2 associated X, apoptosis regulator)
- Vps13a (vacuolar protein sorting 13 homolog A)
- Vps13b (vacuolar protein sorting 13 homolog B)
- Ddx17 (DEAD-box helicase 17)
- Ndn (necdin, MAGE family member)
- Ctnnbl1 (catenin, beta like 1)
- Slc2a9 (solute carrier family 2 member 9)
- Eif2s3y (eukaryotic translation initiation factor 2, subunit 3, structural gene Y-linked)
- Vps13c (vacuolar protein sorting 13 homolog C)
- Acsm3 (acyl-CoA synthetase medium-chain family member 3)
- Las1l (LAS1-like, ribosome biogenesis factor)
- Scarb1 (scavenger receptor class B, member 1)
- Vldlr (very low density lipoprotein receptor)
- Acss2 (acyl-CoA synthetase short-chain family member 2)
- Tp53inp1 (tumor protein p53 inducible nuclear protein 1)
- Cep19 (centrosomal protein 19)
- Ctf1 (cardiotrophin 1)
- Ddx5 (DEAD-box helicase 5)
- Aqp7 (aquaporin 7)
- Cyfip1 (cytoplasmic FMR1 interacting protein 1)
- Cela2a (chymotrypsin like elastase 2A)
- Magel2 (MAGE family member L2)
- Atp2a2 (ATPase sarcoplasmic/endoplasmic reticulum Ca2+ transporting 2)
- Snrpn (small nuclear ribonucleoprotein polypeptide N)
- Dyrk1b (dual specificity tyrosine phosphorylation regulated kinase 1B)
- Trip12 (thyroid hormone receptor interactor 12)
- Hmgcr (3-hydroxy-3-methylglutaryl-CoA reductase)
- Peg12 (paternally expressed 12)
- Cck (cholecystokinin)
- Hdac8 (histone deacetylase 8)
- Cyp7a1 (cytochrome P450 family 7 subfamily A member 1)

Identifier: DOID:9970
Synonyms: obesity disorder
Parent terms: is a overnutrition; is a Overweight
Child terms with annotated genes: Borjeson-Forssman-Lehmann syndrome (1); early-onset obesity, adrenal insufficiency, and red hair (1); MEHMO syndrome (2); Wilson-Turner syndrome (2); Clark-Baraitser syndrome (1); Cohen syndrome (3); proprotein convertase 1/3 deficiency (1); morbid obesity (27); Prader-Willi syndrome (8); Abdominal Obesity (23)
